Organism: Arabidopsis thaliana
Source: Plant Cistrome DAP-seq (O'Malley et al. 2016) (part 1 of 3)
Assay: DAP-seq on PCR-amplified, unmethylated leaf genomic DNA
Peaks: 25193
Target rule: peak summit from 1,000 bp upstream to 200 bp downstream of the gene start

Genes with a peak near their start (6793):
4CL8, 5-FCL, 5PTASE11, A/N-InvB, A/N-InvC, AACT1, AAE15, AAE2, AAH, AAO2, AAP8, AAPT1, AAR3, AARE, AAT, ABA2, ABC4, ABCA1, ABCA10, ABCA4, ABCA7, ABCA9, ABCB16, ABCB4, ABCB6,
ABCB9, ABCC1, ABCC12, ABCC14, ABCC15, ABCC2, ABCC4, ABCC5, ABCG16, ABCG41, ABCG9, ABCI10, ABCI11, ABCI19, ABIL3, ABO1, ABO5, ACA1, ACA4, ACBP3, ACD1-LIKE, ACD11, ACD5, ACHT3, ACI1,
ACLA-3, ACLB-1, ACO2, ACO3, ACOS5, ACR4, ACR6, ACS7, ACT11, ACT4, ACX1, ADA2B, ADF3, ADF4, ADF5, ADH1, ADK, ADS1, AFB3, AFP1, AFP3, AGD11, AGD15, AGD6, AGL105,
AGL15, AGL28, AGL29, AGL53, AGL56, AGL65, AGL71, AGL75, AGL82, AGL97, AGO4, AGO9, AGP20, AGP22, AGP40, AGP41, AGP5, AGT2, AHA10, AHBP-1B, AHG11, AHP1, AHP2, AHP3, AIB,
AIG2L, AIL7, AILP1, AKN2, AKR2, AKR4C10, AL3, ALA1, ALA2, ALA3, AlaAT1, ALD1, ALDH10A8, ALDH10A9, ALDH11A3, ALDH22A1, ALDH3H1, ALE1, ALIS1, ALL1, ALMT12, ALN, ALPHA-SNAP1, AMSH2, AMT1;1,
AMT1;4, AMT1;5, AMT2, ANAC087, ANK1, ANNAT8, AO4, AOC1, AOS, AOX1A, AP2, AP3, APC11, APC2, APE1, APG1, APG10, APK2B, APK4, APO1, APO2, APO3, APP1, APR1, APR2,
APRL7, APS1, APS2, APS3, APT2, APT4, APT5, APX1, APY1, AR192, AR401, ARA12, ARAB-1, ARAC1, ARAD2, ARC5, ARD4, AREB3, ARF16, ARF17, ARF19, ARF3, ARF4, ARF6, ARFA1F,
ARFB1A, ARFB1B, ARI1, ARI10, ARI12, ARI7, ARI8, ARI9, ARL, ARLA1D, ARO2, ARO3, ARPC1B, ARPC4, ARR15, ARR4, ARR7, ASD1, ASE2, ASE3, ASG1, ASHH4, ASN3, ASP1, AT1G01073,
AT1G01100, AT1G01115, AT1G01130, AT1G01210, AT1G01230, AT1G01240, AT1G01305, AT1G01310, AT1G01350, AT1G01390, AT1G01400, AT1G01453, AT1G01490, AT1G01570, AT1G01760, AT1G01770, AT1G01810, AT1G01910, AT1G02030, AT1G02110, AT1G02150, AT1G02210, AT1G02290, AT1G02300, AT1G02480,
AT1G02540, AT1G02550, AT1G02620, AT1G02630, AT1G02710, AT1G02760, AT1G02810, AT1G02952, AT1G02965, AT1G03010, AT1G03020, AT1G03022, AT1G03030, AT1G03040, AT1G03106, AT1G03220, AT1G03350, AT1G03365, AT1G03545, AT1G03570, AT1G03590, AT1G03650, AT1G03670, AT1G03920, AT1G03940,
AT1G03960, AT1G04000, AT1G04030, AT1G04090, AT1G04200, AT1G04300, AT1G04340, AT1G04350, AT1G04470, AT1G04480, AT1G04500, AT1G04900, AT1G04960, AT1G04970, AT1G04985, AT1G05040, AT1G05150, AT1G05210, AT1G05270, AT1G05280, AT1G05291, AT1G05330, AT1G05410, AT1G05430, AT1G05510,
AT1G05520, AT1G05550, AT1G05730, AT1G05770, AT1G05780, AT1G05790, AT1G05894, AT1G05950, AT1G06148, AT1G06170, AT1G06210, AT1G06270, AT1G06515, AT1G06540, AT1G06640, AT1G06645, AT1G06710, AT1G06750, AT1G06760, AT1G06810, AT1G06830, AT1G06880, AT1G06900, AT1G06923, AT1G07040,
AT1G07050, AT1G07070, AT1G07190, AT1G07300, AT1G07440, AT1G07485, AT1G07690, AT1G07705, AT1G07750, AT1G07795, AT1G07885, AT1G07940, AT1G08005, AT1G08040, AT1G08165, AT1G08310, AT1G08340, AT1G08350, AT1G08360, AT1G08400, AT1G08580, AT1G08670, AT1G08845, AT1G08900, AT1G09026,
AT1G09040, AT1G09150, AT1G09160, AT1G09170, AT1G09190, AT1G09230, AT1G09245, AT1G09280, AT1G09300, AT1G09520, AT1G09575, AT1G09590, AT1G09640, AT1G09660, AT1G09680, AT1G10000, AT1G10020, AT1G10090, AT1G10120, AT1G10350, AT1G10400, AT1G10490, AT1G10585, AT1G10586, AT1G10588,
AT1G10650, AT1G10652, AT1G11110, AT1G11330, AT1G11380, AT1G11480, AT1G11490, AT1G11500, AT1G11700, AT1G11710, AT1G11765, AT1G11900, AT1G11905, AT1G12030, AT1G12290, AT1G12300, AT1G12310, AT1G12320, AT1G12411, AT1G12450, AT1G12470, AT1G12490, AT1G12672, AT1G12800, AT1G12805,
AT1G12810, AT1G12870, AT1G12938, AT1G12960, AT1G13200, AT1G13310, AT1G13448, AT1G13490, AT1G13570, AT1G13605, AT1G13630, AT1G13635, AT1G13680, AT1G13750, AT1G13755, AT1G13810, AT1G13820, AT1G13880, AT1G13920, AT1G14160, AT1G14170, AT1G14180, AT1G14210, AT1G14270, AT1G14300,
AT1G14330, AT1G14460, AT1G14500, AT1G14550, AT1G14600, AT1G14640, AT1G14710, AT1G14730, AT1G14770, AT1G14780, AT1G14930, AT1G15030, AT1G15045, AT1G15120, AT1G15150, AT1G15190, AT1G15230, AT1G15240, AT1G15320, AT1G15330, AT1G15385, AT1G15405, AT1G15450, AT1G15590, AT1G15757,
AT1G15760, AT1G15790, AT1G15885, AT1G16020, AT1G16025, AT1G16250, AT1G16445, AT1G16480, AT1G16500, AT1G16705, AT1G16740, AT1G16760, AT1G16810, AT1G16825, AT1G16840, AT1G16905, AT1G16930, AT1G17030, AT1G17080, AT1G17147, AT1G17150, AT1G17160, AT1G17285, AT1G17340, AT1G17450,
AT1G17500, AT1G17510, AT1G17540, AT1G17545, AT1G17615, AT1G17640, AT1G17780, AT1G17790, AT1G17860, AT1G17940, AT1G18180, AT1G18210, AT1G18382, AT1G18410, AT1G18420, AT1G18486, AT1G18490, AT1G18530, AT1G18550, AT1G18770, AT1G18773, AT1G18810, AT1G18820, AT1G18871, AT1G19000,
AT1G19040, AT1G19160, AT1G19170, AT1G19200, AT1G19210, AT1G19373, AT1G19376, AT1G19460, AT1G19490, AT1G19500, AT1G19550, AT1G19660, AT1G19690, AT1G19715, AT1G19750, AT1G19960, AT1G20040, AT1G20070, AT1G20120, AT1G20135, AT1G20240, AT1G20250, AT1G20310, AT1G20460, AT1G20490,
AT1G20530, AT1G20540, AT1G20570, AT1G20670, AT1G20680, AT1G20690, AT1G20735, AT1G20790, AT1G20800, AT1G20810, AT1G20820, AT1G20940, AT1G21010, AT1G21060, AT1G21327, AT1G21380, AT1G21395, AT1G21500, AT1G21540, AT1G21651, AT1G21670, AT1G21680, AT1G21730, AT1G21738, AT1G21770,
AT1G21790, AT1G21835, AT1G22010, AT1G22065, AT1G22100, AT1G22140, AT1G22160, AT1G22190, AT1G22200, AT1G22230, AT1G22403, AT1G22440, AT1G22460, AT1G22470, AT1G22510, AT1G22600, AT1G22610, AT1G22630, AT1G22850, AT1G23030, AT1G23100, AT1G23110, AT1G23120, AT1G23130, AT1G23140,
AT1G23160, AT1G23180, AT1G23201, AT1G23340, AT1G23350, AT1G23410, AT1G23460, AT1G23520, AT1G23530, AT1G23570, AT1G23590, AT1G23610, AT1G23670, AT1G23690, AT1G23770, AT1G23830, AT1G23880, AT1G23970, AT1G24080, AT1G24090, AT1G24256, AT1G24320, AT1G24360, AT1G24420, AT1G24430,
AT1G24440, AT1G24560, AT1G25300, AT1G25460, AT1G25480, AT1G25550, AT1G26100, AT1G26130, AT1G26140, AT1G26200, AT1G26320, AT1G26400, AT1G26470, AT1G26580, AT1G26590, AT1G26640, AT1G26650, AT1G26665, AT1G26680, AT1G26762, AT1G26771, AT1G26773, AT1G26900, AT1G26916, AT1G26976,
AT1G27030, AT1G27070, AT1G27090, AT1G27180, AT1G27270, AT1G27350, AT1G27435, AT1G27480, AT1G27530, AT1G27550, AT1G27660, AT1G27860, AT1G28060, AT1G28070, AT1G28090, AT1G28135, AT1G28240, AT1G28310, AT1G28327, AT1G28390, AT1G28500, AT1G28530, AT1G28540, AT1G28570, AT1G28590,
AT1G28640, AT1G28660, AT1G28690, AT1G28770, AT1G28780, AT1G28880, AT1G28890, AT1G28930, AT1G29120, AT1G29140, AT1G29180, AT1G29195, AT1G29240, AT1G29460, AT1G29490, AT1G29520, AT1G29580, AT1G29600, AT1G29620, AT1G29710, AT1G29740, AT1G29785, AT1G29790, AT1G29800, AT1G29830,
AT1G30016, AT1G30090, AT1G30240, AT1G30250, AT1G30290, AT1G30300, AT1G30350, AT1G30430, AT1G30455, AT1G30470, AT1G30550, AT1G30660, AT1G30800, AT1G30880, AT1G30920, AT1G31300, AT1G31335, AT1G31400, AT1G31440, AT1G31490, AT1G31670, AT1G31780, AT1G31790, AT1G31910, AT1G31950,
AT1G32010, AT1G32020, AT1G32360, AT1G32740, AT1G32780, AT1G32880, AT1G32950, AT1G33010, AT1G33020, AT1G33055, AT1G33110, AT1G33220, AT1G33350, AT1G33415, AT1G33475, AT1G33480, AT1G33710, AT1G33750, AT1G33770, AT1G33780, AT1G33790, AT1G33850, AT1G33900, AT1G33910, AT1G33940,
AT1G33970, AT1G34041, AT1G34042, AT1G34050, AT1G34060, AT1G34070, AT1G34095, AT1G34200, AT1G34270, AT1G34320, AT1G34340, AT1G34360, AT1G34420, AT1G34480, AT1G34630, AT1G34770, AT1G35320, AT1G35400, AT1G35410, AT1G35537, AT1G35780, AT1G35900, AT1G36070, AT1G36095, AT1G36150,
AT1G36320, AT1G36510, AT1G36640, AT1G36920, AT1G37000, AT1G37113, AT1G41875, AT1G42190, AT1G42980, AT1G43020, AT1G43145, AT1G43630, AT1G43690, AT1G43810, AT1G44020, AT1G44608, AT1G44760, AT1G44780, AT1G44830, AT1G44941, AT1G45150, AT1G45165, AT1G45236, AT1G45248, AT1G46696,
AT1G46840, AT1G47278, AT1G47395, AT1G47400, AT1G47570, AT1G47740, AT1G47940, AT1G47970, AT1G48090, AT1G48315, AT1G48325, AT1G48390, AT1G48400, AT1G48440, AT1G48570, AT1G48580, AT1G48650, AT1G48745, AT1G48770, AT1G48780, AT1G48912, AT1G48950, AT1G49015, AT1G49170, AT1G49220,
AT1G49230, AT1G49350, AT1G49380, AT1G49460, AT1G49475, AT1G49520, AT1G49560, AT1G49700, AT1G49730, AT1G49800, AT1G49975, AT1G49980, AT1G50000, AT1G50080, AT1G50100, AT1G50110, AT1G50140, AT1G50603, AT1G50659, AT1G50880, AT1G51040, AT1G51055, AT1G51080, AT1G51090, AT1G51130,
AT1G51172, AT1G51200, AT1G51340, AT1G51380, AT1G51440, AT1G51610, AT1G51805, AT1G51850, AT1G51970, AT1G52070, AT1G52130, AT1G52170, AT1G52180, AT1G52315, AT1G52330, AT1G52343, AT1G52347, AT1G52390, AT1G52460, AT1G52470, AT1G52695, AT1G52790, AT1G52800, AT1G52820, AT1G52857,
AT1G52860, AT1G52870, AT1G52930, AT1G52990, AT1G53040, AT1G53163, AT1G53210, AT1G53350, AT1G53400, AT1G53410, AT1G53420, AT1G53610, AT1G53620, AT1G53635, AT1G53690, AT1G53820, AT1G54020, AT1G54070, AT1G54215, AT1G54217, AT1G54320, AT1G54380, AT1G54410, AT1G54420, AT1G54530,
AT1G54540, AT1G54550, AT1G54575, AT1G54650, AT1G54700, AT1G54840, AT1G54880, AT1G54980, AT1G55030, AT1G55070, AT1G55160, AT1G55200, AT1G55220, AT1G55230, AT1G55290, AT1G55360, AT1G55450, AT1G55460, AT1G55546, AT1G55630, AT1G55680, AT1G55690, AT1G55700, AT1G55750, AT1G55760,
AT1G55770, AT1G55820, AT1G55840, AT1G55928, AT1G56020, AT1G56060, AT1G56130, AT1G56140, AT1G56345, AT1G56350, AT1G56380, AT1G56420, AT1G56620, AT1G56630, AT1G56670, AT1G56680, AT1G56690, AT1G56700, AT1G57600, AT1G57610, AT1G57613, AT1G57660, AT1G57670, AT1G57690, AT1G57710,
AT1G57720, AT1G57760, AT1G57780, AT1G57790, AT1G57906, AT1G58007, AT1G58025, AT1G58037, AT1G58060, AT1G58230, AT1G58235, AT1G58280, AT1G58420, AT1G58602, AT1G59570, AT1G59630, AT1G59675, AT1G59725, AT1G59740, AT1G59833, AT1G59880, AT1G59950, AT1G60070, AT1G60095, AT1G60200,
AT1G60340, AT1G60370, AT1G60590, AT1G60670, AT1G60680, AT1G60720, AT1G60783, AT1G61165, AT1G61170, AT1G61180, AT1G61190, AT1G61240, AT1G61270, AT1G61280, AT1G61310, AT1G61320, AT1G61400, AT1G61410, AT1G61415, AT1G61420, AT1G61540, AT1G61660, AT1G61700, AT1G61710, AT1G61730,
AT1G61770, AT1G61780, AT1G61790, AT1G61860, AT1G61910, AT1G61930, AT1G61960, AT1G61990, AT1G62050, AT1G62130, AT1G62181, AT1G62190, AT1G62210, AT1G62250, AT1G62350, AT1G62420, AT1G62421, AT1G62510, AT1G62680, AT1G62690, AT1G62820, AT1G62880, AT1G62886, AT1G62935, AT1G63070,
AT1G63190, AT1G63206, AT1G63230, AT1G63280, AT1G63295, AT1G63480, AT1G63660, AT1G63750, AT1G63830, AT1G64100, AT1G64107, AT1G64140, AT1G64142, AT1G64235, AT1G64295, AT1G64360, AT1G64370, AT1G64470, AT1G64530, AT1G64561, AT1G64583, AT1G64590, AT1G64700, AT1G64830, AT1G64840,
AT1G64850, AT1G64920, AT1G65030, AT1G65110, AT1G65120, AT1G65130, AT1G65230, AT1G65280, AT1G65295, AT1G65483, AT1G65484, AT1G65720, AT1G65900, AT1G65950, AT1G66060, AT1G66110, AT1G66210, AT1G66250, AT1G66300, AT1G66310, AT1G66330, AT1G66500, AT1G66780, AT1G66810, AT1G66820,
AT1G66900, AT1G67020, AT1G67060, AT1G67150, AT1G67238, AT1G67360, AT1G67455, AT1G67460, AT1G67470, AT1G67530, AT1G67540, AT1G67600, AT1G67620, AT1G67670, AT1G67680, AT1G67820, AT1G67855, AT1G67860, AT1G67865, AT1G67870, AT1G67890, AT1G67930, AT1G67950, AT1G68030, AT1G68040,
AT1G68160, AT1G68180, AT1G68230, AT1G68238, AT1G68240, AT1G68260, AT1G68300, AT1G68400, AT1G68410, AT1G68420, AT1G68430, AT1G68440, AT1G68600, AT1G68650, AT1G68670, AT1G68680, AT1G68700, AT1G68820, AT1G68930, AT1G69020, AT1G69280, AT1G69300, AT1G69325, AT1G69330, AT1G69340,
AT1G69485, AT1G69510, AT1G69520, AT1G69526, AT1G69572, AT1G69710, AT1G69860, AT1G69910, AT1G70030, AT1G70080, AT1G70130, AT1G70185, AT1G70209, AT1G70280, AT1G70340, AT1G70350, AT1G70360, AT1G70430, AT1G70470, AT1G70505, AT1G70518, AT1G70550, AT1G70640, AT1G70780, AT1G70782,
AT1G70900, AT1G70944, AT1G70949, AT1G70950, AT1G70970, AT1G70990, AT1G71000, AT1G71140, AT1G71235, AT1G71280, AT1G71290, AT1G71360, AT1G71370, AT1G71410, AT1G71450, AT1G71500, AT1G71520, AT1G71695, AT1G71810, AT1G71850, AT1G71940, AT1G72020, AT1G72030, AT1G72100, AT1G72125,
AT1G72175, AT1G72210, AT1G72250, AT1G72350, AT1G72460, AT1G72480, AT1G72490, AT1G72510, AT1G72530, AT1G72550, AT1G72580, AT1G72590, AT1G72600, AT1G72620, AT1G72645, AT1G72660, AT1G72820, AT1G72880, AT1G72890, AT1G72900, AT1G72960, AT1G73040, AT1G73325, AT1G73380, AT1G73400,
AT1G73440, AT1G73460, AT1G73580, AT1G73600, AT1G73602, AT1G73630, AT1G73650, AT1G73970, AT1G73980, AT1G74070, AT1G74205, AT1G74220, AT1G74250, AT1G74280, AT1G74330, AT1G74350, AT1G74400, AT1G74440, AT1G74453, AT1G74456, AT1G74510, AT1G74730, AT1G74929, AT1G75140, AT1G75163,
AT1G75166, AT1G75180, AT1G75200, AT1G75210, AT1G75260, AT1G75295, AT1G75360, AT1G75620, AT1G75810, AT1G76185, AT1G76230, AT1G76270, AT1G76280, AT1G76290, AT1G76350, AT1G76360, AT1G76370, AT1G76480, AT1G76510, AT1G76550, AT1G76640, AT1G76700, AT1G76740, AT1G76770, AT1G76780,
AT1G76830, AT1G76878, AT1G76910, AT1G76940, AT1G76965, AT1G77138, AT1G77160, AT1G77280, AT1G77400, AT1G77550, AT1G77560, AT1G77570, AT1G77620, AT1G77680, AT1G77682, AT1G77770, AT1G77855, AT1G77885, AT1G77910, AT1G77930, AT1G78140, AT1G78150, AT1G78172, AT1G78260, AT1G78265,
AT1G78400, AT1G78420, AT1G78476, AT1G78520, AT1G78720, AT1G78730, AT1G78780, AT1G78790, AT1G78800, AT1G78830, AT1G78840, AT1G78850, AT1G78922, AT1G78930, AT1G78990, AT1G78995, AT1G79020, AT1G79030, AT1G79130, AT1G79190, AT1G79210, AT1G79480, AT1G79710, AT1G79720, AT1G79870,
AT1G80120, AT1G80130, AT1G80290, AT1G80320, AT1G80500, AT1G80520, AT1G80540, AT1G80580, AT1G80630, AT1G80810, AT1G80850, AT1G80880, AT1G80930, AT1G80940, AT1G80950, AT2G01023, AT2G01060, AT2G01100, AT2G01160, AT2G01275, AT2G01422, AT2G01600, AT2G01610, AT2G01680, AT2G01740,
AT2G01820, AT2G01900, AT2G01913, AT2G02023, AT2G02026, AT2G02030, AT2G02050, AT2G02060, AT2G02148, AT2G02510, AT2G02520, AT2G02880, AT2G03010, AT2G03180, AT2G03490, AT2G03500, AT2G03505, AT2G03570, AT2G03740, AT2G03790, AT2G03821, AT2G03850, AT2G03930, AT2G04039, AT2G04045,
AT2G04170, AT2G04220, AT2G04230, AT2G04235, AT2G04280, AT2G04395, AT2G04400, AT2G04650, AT2G04850, AT2G04900, AT2G05400, AT2G05420, AT2G05540, AT2G05600, AT2G05635, AT2G05642, AT2G05720, AT2G05753, AT2G05760, AT2G05812, AT2G05970, AT2G06020, AT2G06095, AT2G06166, AT2G06500,
AT2G07120, AT2G07200, AT2G07215, AT2G07290, AT2G07362, AT2G08986, AT2G09795, AT2G10608, AT2G12400, AT2G12646, AT2G12977, AT2G13272, AT2G13295, AT2G13350, AT2G14290, AT2G14660, AT2G14800, AT2G14810, AT2G14830, AT2G14835, AT2G14860, AT2G15110, AT2G15128, AT2G15280, AT2G15340,
AT2G15360, AT2G15500, AT2G15560, AT2G15690, AT2G15710, AT2G15900, AT2G16016, AT2G16030, AT2G16040, AT2G16050, AT2G16245, AT2G16250, AT2G16360, AT2G16595, AT2G16860, AT2G17020, AT2G17030, AT2G17060, AT2G17070, AT2G17080, AT2G17110, AT2G17140, AT2G17150, AT2G17160, AT2G17170,
AT2G17280, AT2G17300, AT2G17320, AT2G17360, AT2G17525, AT2G17630, AT2G17650, AT2G17660, AT2G17680, AT2G17710, AT2G17830, AT2G17880, AT2G18180, AT2G18196, AT2G18240, AT2G18270, AT2G18330, AT2G18370, AT2G18480, AT2G18540, AT2G18590, AT2G18670, AT2G18850, AT2G18910, AT2G18917,
AT2G19050, AT2G19060, AT2G19080, AT2G19220, AT2G19270, AT2G19280, AT2G19310, AT2G19350, AT2G19380, AT2G19460, AT2G19530, AT2G19540, AT2G19572, AT2G19610, AT2G19730, AT2G19880, AT2G19910, AT2G19960, AT2G19980, AT2G20010, AT2G20050, AT2G20070, AT2G20080, AT2G20100, AT2G20110,
AT2G20150, AT2G20210, AT2G20362, AT2G20400, AT2G20470, AT2G20500, AT2G20562, AT2G20590, AT2G20595, AT2G20597, AT2G20613, AT2G20635, AT2G20710, AT2G20723, AT2G20740, AT2G20784, AT2G20805, AT2G20835, AT2G20970, AT2G21110, AT2G21160, AT2G21200, AT2G21230, AT2G21250, AT2G21340,
AT2G21465, AT2G21550, AT2G21920, AT2G21930, AT2G22030, AT2G22060, AT2G22088, AT2G22100, AT2G22110, AT2G22120, AT2G22122, AT2G22320, AT2G22400, AT2G22460, AT2G22590, AT2G22620, AT2G22690, AT2G22730, AT2G22750, AT2G22795, AT2G22930, AT2G22942, AT2G22960, AT2G23020, AT2G23060,
AT2G23070, AT2G23090, AT2G23118, AT2G23142, AT2G23171, AT2G23300, AT2G23390, AT2G23530, AT2G23650, AT2G23790, AT2G23840, AT2G23940, AT2G23950, AT2G24020, AT2G24040, AT2G24140, AT2G24205, AT2G24250, AT2G24300, AT2G24370, AT2G24380, AT2G24390, AT2G24395, AT2G24550, AT2G24580,
AT2G24600, AT2G24650, AT2G24670, AT2G24696, AT2G24700, AT2G24735, AT2G24780, AT2G24830, AT2G24834, AT2G25130, AT2G25169, AT2G25220, AT2G25370, AT2G25500, AT2G25510, AT2G25560, AT2G25570, AT2G25590, AT2G25610, AT2G25625, AT2G25770, AT2G25890, AT2G25910, AT2G25950, AT2G26100,
AT2G26210, AT2G26230, AT2G26267, AT2G26270, AT2G26370, AT2G26380, AT2G26490, AT2G26690, AT2G26695, AT2G26790, AT2G26800, AT2G26840, AT2G27060, AT2G27080, AT2G27090, AT2G27160, AT2G27315, AT2G27390, AT2G27402, AT2G27420, AT2G27430, AT2G27460, AT2G27505, AT2G27630, AT2G27720,
AT2G27980, AT2G28050, AT2G28080, AT2G28105, AT2G28140, AT2G28270, AT2G28330, AT2G28430, AT2G28440, AT2G28450, AT2G28580, AT2G28620, AT2G28770, AT2G28780, AT2G28920, AT2G29040, AT2G29060, AT2G29150, AT2G29340, AT2G29360, AT2G29452, AT2G29500, AT2G29510, AT2G29520, AT2G29590,
AT2G29600, AT2G29605, AT2G29679, AT2G29710, AT2G29770, AT2G29800, AT2G29810, AT2G29820, AT2G29830, AT2G29880, AT2G29970, AT2G29995, AT2G30000, AT2G30120, AT2G30380, AT2G30430, AT2G30450, AT2G30530, AT2G30540, AT2G30710, AT2G30730, AT2G30766, AT2G30840, AT2G30890, AT2G30945,
AT2G30984, AT2G30990, AT2G31040, AT2G31050, AT2G31090, AT2G31271, AT2G31290, AT2G31432, AT2G31490, AT2G31560, AT2G31700, AT2G31710, AT2G31790, AT2G31862, AT2G31920, AT2G31945, AT2G32050, AT2G32140, AT2G32170, AT2G32190, AT2G32210, AT2G32350, AT2G32470, AT2G32500, AT2G32580,
AT2G32750, AT2G32785, AT2G32788, AT2G32840, AT2G32850, AT2G32870, AT2G32910, AT2G32970, AT2G33000, AT2G33006, AT2G33010, AT2G33090, AT2G33160, AT2G33170, AT2G33190, AT2G33250, AT2G33255, AT2G33260, AT2G33320, AT2G33420, AT2G33520, AT2G33550, AT2G33585, AT2G33710, AT2G33730,
AT2G33760, AT2G33815, AT2G33855, AT2G33950, AT2G34110, AT2G34123, AT2G34190, AT2G34210, AT2G34300, AT2G34330, AT2G34360, AT2G34380, AT2G34400, AT2G34530, AT2G34540, AT2G34580, AT2G34585, AT2G34590, AT2G34740, AT2G34810, AT2G34930, AT2G34970, AT2G35070, AT2G35140, AT2G35310,
AT2G35470, AT2G35480, AT2G35580, AT2G35612, AT2G35736, AT2G35744, AT2G35747, AT2G35750, AT2G35765, AT2G35810, AT2G35859, AT2G35945, AT2G36140, AT2G36145, AT2G36180, AT2G36220, AT2G36261, AT2G36330, AT2G36500, AT2G36550, AT2G36571, AT2G36580, AT2G36632, AT2G36690, AT2G36700,
AT2G36950, AT2G36970, AT2G37000, AT2G37050, AT2G37070, AT2G37130, AT2G37160, AT2G37195, AT2G37240, AT2G37400, AT2G37420, AT2G37470, AT2G37478, AT2G37480, AT2G37510, AT2G37530, AT2G37555, AT2G37700, AT2G37730, AT2G37780, AT2G37810, AT2G37820, AT2G37840, AT2G37880, AT2G37890,
AT2G38000, AT2G38010, AT2G38180, AT2G38240, AT2G38304, AT2G38365, AT2G38480, AT2G38500, AT2G38640, AT2G38646, AT2G38660, AT2G38710, AT2G38740, AT2G38780, AT2G38820, AT2G38830, AT2G38920, AT2G39100, AT2G39130, AT2G39320, AT2G39490, AT2G39500, AT2G39600, AT2G39610, AT2G39640,
AT2G39650, AT2G39690, AT2G39782, AT2G39790, AT2G39851, AT2G39855, AT2G39860, AT2G39920, AT2G39960, AT2G40050, AT2G40081, AT2G40095, AT2G40120, AT2G40205, AT2G40230, AT2G40240, AT2G40270, AT2G40310, AT2G40316, AT2G40350, AT2G40390, AT2G40400, AT2G40500, AT2G40560, AT2G40590,
AT2G40640, AT2G40650, AT2G40660, AT2G40710, AT2G40720, AT2G40820, AT2G40860, AT2G40910, AT2G40925, AT2G41050, AT2G41060, AT2G41120, AT2G41130, AT2G41190, AT2G41200, AT2G41250, AT2G41330, AT2G41360, AT2G41380, AT2G41475, AT2G41480, AT2G41550, AT2G41620, AT2G41640, AT2G41705,
AT2G41710, AT2G41790, AT2G41820, AT2G41835, AT2G41870, AT2G41905, AT2G41910, AT2G41945, AT2G42270, AT2G42340, AT2G42388, AT2G42390, AT2G42395, AT2G42420, AT2G42520, AT2G42550, AT2G42650, AT2G42660, AT2G42690, AT2G42700, AT2G42885, AT2G42930, AT2G42955, AT2G42960, AT2G42980,
AT2G43140, AT2G43180, AT2G43230, AT2G43250, AT2G43255, AT2G43261, AT2G43300, AT2G43310, AT2G43340, AT2G43371, AT2G43420, AT2G43440, AT2G43450, AT2G43460, AT2G43465, AT2G43530, AT2G43600, AT2G43780, AT2G43850, AT2G43860, AT2G43990, AT2G44000, AT2G44010, AT2G44130, AT2G44210,
AT2G44230, AT2G44280, AT2G44290, AT2G44320, AT2G44340, AT2G44370, AT2G44410, AT2G44510, AT2G44530, AT2G44578, AT2G44580, AT2G44630, AT2G44640, AT2G44670, AT2G44700, AT2G44770, AT2G44798, AT2G44830, AT2G45126, AT2G45250, AT2G45434, AT2G45500, AT2G45540, AT2G45610, AT2G46040,
AT2G46050, AT2G46100, AT2G46120, AT2G46140, AT2G46160, AT2G46170, AT2G46190, AT2G46200, AT2G46490, AT2G46494, AT2G46495, AT2G46520, AT2G46550, AT2G46787, AT2G46890, AT2G46900, AT2G46915, AT2G47010, AT2G47530, AT2G47710, AT2G47720, AT2G47870, AT2G47880, AT2G47960, AT3G01010,
AT3G01030, AT3G01130, AT3G01142, AT3G01170, AT3G01230, AT3G01240, AT3G01270, AT3G01311, AT3G01313, AT3G01327, AT3G01328, AT3G01360, AT3G01570, AT3G01572, AT3G01580, AT3G01720, AT3G01730, AT3G01790, AT3G01810, AT3G01960, AT3G01980, AT3G02065, AT3G02120, AT3G02190, AT3G02200,
AT3G02250, AT3G02270, AT3G02315, AT3G02320, AT3G02450, AT3G02460, AT3G02468, AT3G02510, AT3G02650, AT3G02700, AT3G02770, AT3G02790, AT3G02840, AT3G02880, AT3G02910, AT3G02930, AT3G03060, AT3G03070, AT3G03080, AT3G03170, AT3G03240, AT3G03270, AT3G03305, AT3G03320, AT3G03456,
AT3G03500, AT3G03550, AT3G03570, AT3G03580, AT3G03610, AT3G03680, AT3G03700, AT3G03773, AT3G03790, AT3G03852, AT3G03890, AT3G03990, AT3G04040, AT3G04050, AT3G04140, AT3G04180, AT3G04210, AT3G04270, AT3G04300, AT3G04390, AT3G04440, AT3G04480, AT3G04485, AT3G04500, AT3G04525,
AT3G04640, AT3G04650, AT3G04732, AT3G04760, AT3G04820, AT3G04830, AT3G04855, AT3G04930, AT3G05050, AT3G05060, AT3G05100, AT3G05150, AT3G05170, AT3G05220, AT3G05280, AT3G05320, AT3G05327, AT3G05350, AT3G05400, AT3G05425, AT3G05430, AT3G05500, AT3G05540, AT3G05675, AT3G05685,
AT3G05725, AT3G05860, AT3G05932, AT3G05935, AT3G05936, AT3G06019, AT3G06040, AT3G06090, AT3G06150, AT3G06200, AT3G06210, AT3G06270, AT3G06330, AT3G06335, AT3G06450, AT3G06455, AT3G06620, AT3G06760, AT3G06830, AT3G06840, AT3G06868, AT3G06870, AT3G06962, AT3G07010, AT3G07025

Regulon: AT5G45580 binding targets
Family: G2like
Product: Homeodomain-like superfamily protein
GEO sample: GSM1925301
